Organism: Danio rerio
Source: Gene Ontology annotations
Aspect: biological process
Evidence codes: IBA biological aspect of ancestor; ISS sequence or structural similarity

Genes annotated directly (3):
- errfi1b (ERBB receptor feedback inhibitor 1b): involved in, IBA
- zfyve28 (zinc finger, FYVE domain containing 28): involved in, ISS
- zgpat (zinc finger, CCCH-type with G patch domain): involved in, ISS

GO term: negative regulation of epidermal growth factor-activated receptor activity
Any process that stops, prevents, or reduces the frequency, rate or extent of EGF-activated receptor activity.
Identifier: GO:0007175
Synonyms: down regulation of epidermal growth factor receptor activity; down-regulation of epidermal growth factor receptor activity; downregulation of epidermal growth factor receptor activity; EGF receptor downregulation; negative regulation of EGF receptor activity; negative regulation of EGFR activity
Parent terms: is a negative regulation of epidermal growth factor receptor signaling pathway; is a negative regulation of protein tyrosine kinase activity; is a negative regulation of signaling receptor activity
